# PMC5805715 F4

Organism: Homo sapiens
Source: Enrichr library PFOCR Pathways 2023
Set type: genes read from a pathway figure of a published paper
Resource: https://pfocr.wikipathways.org/

Genes (14):
APC, BMP2, BMP4, CTSK, FGF2, GSK3B, NFIA, RUNX2, SMAD1, SMAD2, SMAD3, SMAD4, SMAD5, SP7

Study: PMC5805715
